Gene set: Premature arteriosclerosis
Species: Homo sapiens
Database: Enrichr library DisGeNET
Set type: genes associated with a disease
Resource: https://www.disgenet.org

Genes (9):
- ABCG5 (ATP binding cassette subfamily G member 5)
- WRN (WRN RecQ like helicase)
- APOB (apolipoprotein B)
- LDLR (low density lipoprotein receptor)
- LMNA (lamin A/C)
- PCSK9 (proprotein convertase subtilisin/kexin type 9)
- LPL (lipoprotein lipase)
- ABCG8 (ATP binding cassette subfamily G member 8)
- LDLRAP1 (low density lipoprotein receptor adaptor protein 1)
